Organism: Mus musculus
Source: Alliance of Genome Resources curated wild-type expression (part 3 of 4)
Aspect: anatomical structure
Further genes annotated only to more specific terms: 6378

Genes expressed here, continued:
- Cryl1: (TS25, RNA in situ); (TS23, RNA in situ)
- Snhg8: (TS22, RNA in situ) PMID:14681479
- Polr2j: (TS22, RNA in situ) PMID:14681479
- Fut9: (TS23, RNA in situ)
- Gstp1: (TS22, RNA in situ) PMID:14681479
- Tafazzin: (TS22, RNA in situ) PMID:14681479
- Smarca4: (TS22, RNA in situ) PMID:14681479
- Smpd4: (TS22, RNA in situ) PMID:14681479
- Fstl1: (TS23, RNA in situ) PMID:21267068
- Mapk3: (TS22, RNA in situ) PMID:14681479
- Pgap6: (TS23, RNA in situ) PMID:21267068
- Aard: (TS28, RNA in situ); (TS21, RNA in situ)
- Slc6a13: (TS28, RNA in situ); (TS22, RNA in situ) PMID:14681479; 1 more
- Tubb4a: (TS22, RNA in situ) PMID:14681479
- Efnb1: (TS22, RNA in situ) PMID:14681479; (TS25, RNA in situ)
- Grhl3 (grainyhead like transcription factor 3): (TS22, RNA in situ) PMID:14681479; (TS20, RNA in situ) PMID:16831572
- Abcd3: (TS22, RNA in situ) PMID:14681479
- Dlx6: (TS22, RNA in situ) PMID:14681479
- Adcy2: (TS22, RNA in situ) PMID:14681479
- Fdps: (TS22, RNA in situ) PMID:14681479
- Ndufa11: (TS21, RNA in situ)
- Cox4i2: (TS22, RNA in situ) PMID:14681479
- Ivns1abp: (TS23, RNA in situ) PMID:21267068
- Gsta4: (TS22, RNA in situ) PMID:14681479
- Serpina5: (TS19, immunohistochemistry) PMID:20229239
- Ambp: (TS23, RNA in situ)
- Epha4: (TS22, RNA in situ) PMID:14681479; (TS23, RNA in situ); 1 more
- Prrx2: (TS22, RNA in situ) PMID:14681479
- Edf1: (TS21, RNA in situ)
- Adgre1: (TS25, RNA in situ)
- Setmar: (TS22, RNA in situ) PMID:14681479
- Hadha: (TS22, RNA in situ) PMID:14681479
- Cbln4: (TS20, RNA in situ); (TS23, RNA in situ)
- Mageh1: (TS22, RNA in situ) PMID:14681479
- Stox2: (TS21, RNA in situ)
- Me1: (TS22, RNA in situ) PMID:14681479
- Gng2: (TS21, RNA in situ)
- Map3k1: (TS23, RNA in situ) PMID:21267068
- Pola2 (polymerase (DNA directed), alpha 2): (TS22, RNA in situ) PMID:14681479
- Rnf187: (TS25, RNA in situ)
- Lhx5: (TS22, RNA in situ) PMID:14681479
- Rhox5: (TS22, RNA in situ) PMID:14681479
- S1pr3: (TS23, RNA in situ); (TS21, RNA in situ)
- Ndel1 (nudE neurodevelopment protein 1 like 1): (TS22, RNA in situ) PMID:14681479
- Art4: (TS22, RNA in situ) PMID:14681479
- Rora: (TS22, RNA in situ) PMID:14681479
- Gata3: (TS22, RNA in situ) PMID:14681479; (TS23, RNA in situ); 2 more
- Abcd1: (TS22, RNA in situ) PMID:14681479
- Bcl6b: (TS23, RNA in situ)
- Pafah1b2: (TS22, RNA in situ) PMID:14681479
- Hsd3b5: (TS22, RNA in situ) PMID:14681479
- Mdh2 (malate dehydrogenase 2, NAD (mitochondrial)): (TS22, RNA in situ) PMID:14681479
- Rpp14: (TS22, RNA in situ) PMID:14681479
- Igf2: (TS23, RNA in situ) PMID:21267068; (TS22, RNA in situ) PMID:14681479
- Rnaset2b: (TS22, RNA in situ) PMID:14681479
- Trim35: (TS21, RNA in situ)
- Acaca: (TS22, RNA in situ) PMID:14681479
- Col16a1: (TS20, RNA in situ)
- Cpm: (TS21, RNA in situ)
- Hmox2: (TS22, RNA in situ) PMID:14681479
- Nos1: (TS22, RNA in situ) PMID:14681479
- Cfap410: (TS22, RNA in situ) PMID:14681479
- Six2: (TS22, RNA in situ) PMID:14681479; (TS27, RNA in situ); 1 more
- Efna3: (TS22, RNA in situ) PMID:14681479
- Taf3: (TS22, RNA in situ) PMID:14681479
- Gstm2: (TS22, RNA in situ) PMID:14681479
- Uqcrc1 (ubiquinol-cytochrome c reductase core protein 1): (TS22, RNA in situ) PMID:14681479
- Mthfr (methylenetetrahydrofolate reductase): (TS22, RNA in situ) PMID:14681479
- Phf2: (TS22, RNA in situ) PMID:14681479
- Fgf13: (TS22, RNA in situ) PMID:14681479
- Cbx1: (TS22, RNA in situ) PMID:14681479
- Txndc12: (TS22, RNA in situ) PMID:14681479
- Pigs: (TS22, RNA in situ) PMID:14681479
- Serping1: (TS21, RNA in situ)
- Cd2ap: (TS21, RNA in situ)
- Gnb4: (TS21, RNA in situ)
- Fyn: (TS22, RNA in situ) PMID:14681479
- Prrx1: (TS23, RNA in situ); (TS22, RNA in situ) PMID:14681479
- Has2: (TS22, RNA in situ) PMID:14681479
- Avp: (TS22, RNA in situ) PMID:14681479
- Stc2: (TS23, RNA in situ)
- Pnpo: (TS22, RNA in situ) PMID:14681479
- Wnt2: (TS28, RNA in situ); (TS22, RNA in situ) PMID:14681479; 1 more
- Adcy5: (TS22, RNA in situ) PMID:14681479
- Rnaset2a: (TS22, RNA in situ) PMID:14681479
- Hepacam: (TS22, RNA in situ) PMID:14681479
- Alx4: (TS22, RNA in situ) PMID:14681479
- Wnt3a (WNT family member 3A): (TS28, RNA in situ); (TS25, RNA in situ)
- Slc16a7: (TS22, RNA in situ) PMID:14681479
- Taf1d: (TS22, RNA in situ) PMID:14681479
- Csgalnact1: (TS22, RNA in situ) PMID:14681479
- Hs3st3a1: (TS22, RNA in situ) PMID:14681479
- Mpzl2: (TS23, RNA in situ); (TS27, RNA in situ)
- Galnt1: (TS22, RNA in situ) PMID:14681479
- Trpc2: (TS20, RNA in situ)
- Cyp11a1: (TS22, RNA in situ) PMID:14681479
- Gpx7: (TS22, RNA in situ) PMID:14681479
- Plxnb2: (TS22, RNA in situ) PMID:14681479
- Npnt: (TS20, RNA in situ)
- Paxbp1: (TS22, RNA in situ) PMID:14681479
- Tars3: (TS22, RNA in situ) PMID:14681479
- Akap19: (TS23, RNA in situ); (TS27, RNA in situ)
- Suv39h1: (TS22, RNA in situ) PMID:14681479
- Tyms: (TS22, RNA in situ) PMID:14681479
- Gan: (TS22, RNA in situ) PMID:14681479
- Clic5: (TS23, RNA in situ)
- Supt16: (TS22, RNA in situ) PMID:14681479
- Spp1: (TS28, RNA in situ); (TS23, RNA in situ)
- Qdpr: (TS22, RNA in situ) PMID:14681479
- Fads2: (TS22, RNA in situ) PMID:14681479
- Auts2 (autism susceptibility candidate 2): (TS22, RNA in situ) PMID:14681479
- Asah1: (TS22, RNA in situ) PMID:14681479
- Tnnt3: (TS27, RNA in situ); (TS23, RNA in situ)
- Wnt6: (TS28, RNA in situ); (TS19, RNA in situ) PMID:18364260; 2 more
- Krt14: (TS25, RNA in situ); (TS25, immunohistochemistry) PMID:15371309
- St3gal1: (TS22, RNA in situ) PMID:14681479
- Aspa: (TS22, RNA in situ) PMID:14681479
- Ckb: (TS22, RNA in situ) PMID:14681479
- Pnrc1: (TS22, RNA in situ) PMID:14681479
- Ahcyl2: (TS22, RNA in situ) PMID:14681479
- Ivd: (TS22, RNA in situ) PMID:14681479
- Pmel: (TS22, RNA in situ) PMID:14681479
- Syt6: (TS22, RNA in situ) PMID:14681479
- Chaf1b: (TS22, RNA in situ) PMID:14681479
- Arid1a: (TS22, RNA in situ) PMID:14681479
- Ehf: (TS23, RNA in situ)
- Cthrc1: (TS20, RNA in situ)
- Ndufb9 (NADH:ubiquinone oxidoreductase subunit B9): (TS22, RNA in situ) PMID:14681479
- C1qtnf2: (TS20, RNA in situ)
- Slc10a3: (TS22, RNA in situ) PMID:14681479
- Pla2g2f: (TS22, RNA in situ) PMID:14681479
- Esrrg: (TS25, RNA in situ)
- Acsl3: (TS22, RNA in situ) PMID:14681479
- Mapk8ip2 (mitogen-activated protein kinase 8 interacting protein 2): (TS22, RNA in situ) PMID:14681479
- Adipor1: (TS23, RNA in situ) PMID:15939384
- Arpc1b: (TS21, RNA in situ)
- Wif1: (TS22, RNA in situ) PMID:14681479; (TS22, RNA in situ); 3 more
- Hoxc6: (TS22, RNA in situ) PMID:14681479
- Ugt1a10: (TS22, RNA in situ) PMID:14681479
- Mki67: (TS22, RNA in situ) PMID:14681479
- St3gal4: (TS22, RNA in situ) PMID:14681479
- Aebp1: (TS22, RNA in situ) PMID:14681479
- Chrna4: (TS22, RNA in situ) PMID:14681479
- Mest: (TS17, RT-PCR) PMID:19998061; (TS20, northern) PMID:8884280
- Extl3: (TS22, RNA in situ) PMID:14681479
- Prmt2: (TS22, RNA in situ) PMID:14681479
- L3mbtl1 (L3MBTL1 histone methyl-lysine binding protein): (TS22, RNA in situ) PMID:14681479
- Ankrd22 (ankyrin repeat domain 22): (TS27, RNA in situ); (TS23, RNA in situ)
- Kyat1: (TS22, RNA in situ) PMID:14681479
- Odc1: (TS22, RNA in situ) PMID:14681479
- Gsto1: (TS22, RNA in situ) PMID:14681479
- Dach2: (TS23, RNA in situ) PMID:21267068
- Twist2: (TS25, RNA in situ); (TS24, RNA in situ)
- Ccdc182: (TS20, RNA in situ); (TS21, RNA in situ)
- Adamts1: (TS22, RNA in situ) PMID:14681479
- Cd34: (TS25, RNA in situ); (TS21, RNA in situ); 2 more
- Urod: (TS22, RNA in situ) PMID:14681479
- Atp6v1b1: (TS23, RNA in situ) PMID:21267068; (TS22, RNA in situ) PMID:14681479
- Aff4: (TS22, RNA in situ) PMID:14681479
- Cldn5: (TS21, RNA in situ)
- P2rx1: (TS23, RNA in situ); (TS27, RNA in situ)
- Pygb (brain glycogen phosphorylase): (TS22, RNA in situ) PMID:14681479
- Lamb1: (TS20, RNA in situ); (TS23, RNA in situ) PMID:21267068
- Pmm1: (TS22, RNA in situ) PMID:14681479
- Wnt11 (WNT family member 11): (TS23, RNA in situ); (TS22, RNA in situ) PMID:14681479; 2 more
- Fuca1: (TS22, RNA in situ) PMID:14681479
- Flot1: (TS22, RNA in situ) PMID:14681479
- Ddx17: (TS23, RNA in situ) PMID:21267068
- Aacs: (TS22, RNA in situ) PMID:14681479
- Crip2: (TS23, RNA in situ)
- BC002059: (TS23, RNA in situ) PMID:21267068
- Tmem176b: (TS22, RNA in situ) PMID:14681479
- Prkcz: (TS22, RNA in situ) PMID:14681479; (TS20, RNA in situ) PMID:16931174
- Sst: (TS22, RNA in situ) PMID:14681479
- Hs3st3b1: (TS22, RNA in situ) PMID:14681479; (TS21, RNA in situ)
- Pax7 (paired box 7): (TS22, RNA in situ) PMID:14681479
- Fth1: (TS22, RNA in situ) PMID:14681479
- Snrnp70: (TS20, RNA in situ)
- Myo10: (TS20, RNA in situ)
- Hgd: (TS22, RNA in situ) PMID:14681479
- Aoc1 (amine oxidase, copper-containing 1): (TS23, RNA in situ) PMID:21267068
- Gjb2: (TS22, RNA in situ) PMID:14681479
- Enpp2: (TS22, RNA in situ) PMID:14681479
- Carhsp1: (TS20, RNA in situ)
- Agpat2 (1-acylglycerol-3-phosphate O-acyltransferase 2): (TS22, RNA in situ) PMID:14681479
- Map2k3: (TS22, RNA in situ) PMID:14681479
- Sox2: (TS22, RNA in situ) PMID:14681479
- Dpp4: (TS23, RNA in situ) PMID:21267068
- Sh3bgr: (TS20, RNA in situ) PMID:10640719; (TS22, RNA in situ) PMID:14681479
- Snw1: (TS22, RNA in situ) PMID:14681479
- Ctsa (cathepsin A): (TS22, RNA in situ) PMID:14681479
- Kpna4: (TS22, RNA in situ) PMID:14681479
- Rhobtb3: (TS23, RNA in situ) PMID:21267068
- Paics: (TS22, RNA in situ) PMID:14681479; (TS20, RNA in situ)
- Slc14a1: (TS21, RNA in situ); (TS23, RNA in situ); 1 more
- Dpf2: (TS22, RNA in situ) PMID:14681479
- Plcd3: (TS22, RNA in situ) PMID:14681479
- Dnajc16: (TS22, RNA in situ) PMID:14681479
- Slc3a1: (TS22, RNA in situ) PMID:14681479; (TS23, RNA in situ); 1 more
- Twist1: (TS25, RNA in situ)
- Syt13: (TS22, RNA in situ) PMID:14681479
- Sephs2: (TS22, RNA in situ) PMID:14681479
- St8sia6: (TS23, RNA in situ)
- Kif4: (TS22, RNA in situ) PMID:14681479
- Pex14: (TS22, RNA in situ) PMID:14681479
- Dkk2: (TS22, RNA in situ) PMID:14681479
- Usp16: (TS22, RNA in situ) PMID:14681479
- Qrfprl (pyroglutamylated RFamide peptide receptor like): (TS22, RNA in situ) PMID:14681479
- Rnf128: (TS22, RNA in situ) PMID:14681479
- Gstm4: (TS22, RNA in situ) PMID:14681479
- Fgf14: (TS22, RNA in situ) PMID:14681479
- Sqstm1: (TS23, RNA in situ)
- Gucy1a1: (TS22, RNA in situ) PMID:14681479
- Bicral: (TS22, RNA in situ) PMID:14681479
- Foxd3: (TS22, RNA in situ) PMID:14681479
- Pnma8a: (TS21, RNA in situ)
- Cited1: (TS27, RNA in situ); (TS23, RNA in situ)
- Mau2: (TS22, RNA in situ) PMID:14681479
- Fbxo30: (TS20, RNA in situ)
- Notch2: (TS23, RNA in situ) PMID:21267068
- Pigf: (TS22, RNA in situ) PMID:14681479
- Etfdh: (TS22, RNA in situ) PMID:14681479
- Kdm1a: (TS24, RNA in situ); (TS23, RNA in situ); 5 more
- Pdgfrb: (TS25, RNA in situ)
- Igfbp2: (TS21, RNA in situ)
- Slc12a1: (TS22, RNA in situ) PMID:14681479
- Galk2: (TS22, RNA in situ) PMID:14681479
- Nudt2: (TS22, RNA in situ) PMID:14681479
- Nkx3-1: (TS28, RNA in situ); (TS27, RNA in situ); 3 more
- E4f1: (TS22, RNA in situ) PMID:14681479
- Fgf1: (TS22, RNA in situ) PMID:14681479
- Zfp358: (TS22, RNA in situ) PMID:14681479
- Gulp1: (TS23, RNA in situ); (TS21, RNA in situ)
- Stmn3 (stathmin-like 3): (TS22, RNA in situ) PMID:14681479
- Med14: (TS22, RNA in situ) PMID:14681479
- Sim2: (TS22, RNA in situ) PMID:14681479; (TS17, RT-PCR) PMID:19998061
- Acly: (TS22, RNA in situ) PMID:14681479
- Erg (ETS transcription factor): (TS25, RNA in situ) PMID:10704859; (TS23, RNA in situ) PMID:10704859; 2 more
- Spats2l: (TS27, RNA in situ); (TS23, RNA in situ)
- Rasgrf1: (TS22, RNA in situ) PMID:14681479
- Mtpn: (TS22, RNA in situ) PMID:14681479
- Gfap: (TS22, RNA in situ) PMID:14681479
- Gtf2f2: (TS20, RNA in situ)
- Syt1: (TS22, RNA in situ) PMID:14681479
- Ptgds: (TS22, RNA in situ) PMID:14681479
- Osr2 (odd-skipped related 2): (TS23, RNA in situ)
- Ebf3: (TS25, RNA in situ)
- Traf4: (TS22, RNA in situ) PMID:14681479
- Ptpro: (TS23, RNA in situ)
- Fhl2: (TS23, RNA in situ)
- Stil: (TS22, RNA in situ) PMID:14681479
- Tenm3: (TS22, RNA in situ) PMID:14681479
- Col14a1: (TS20, RNA in situ)
- Tdrd5: (TS23, RNA in situ); (TS28, RNA in situ)
- Thrsp: (TS22, RNA in situ) PMID:14681479
- Cnot1: (TS22, RNA in situ) PMID:14681479
- Bmp2 (bone morphogenetic protein 2): (TS25, RNA in situ); (TS23, RNA in situ); 1 more
- Cs: (TS22, RNA in situ) PMID:14681479
- Entpd3: (TS22, RNA in situ) PMID:14681479
- Rps6ka6: (TS20, RNA in situ)
- Xist (inactive X specific transcripts): (TS20, RNA in situ)
- Bcat2: (TS22, RNA in situ) PMID:14681479
- Ctps2: (TS22, RNA in situ) PMID:14681479
- Rassf2: (TS23, RNA in situ)
- Mtf2: (TS22, RNA in situ) PMID:14681479
- Polr2a: (TS22, RNA in situ) PMID:14681479
- Mlycd: (TS22, RNA in situ) PMID:14681479
- Polr2l: (TS22, RNA in situ) PMID:14681479
- Copg1: (TS22, RNA in situ) PMID:14681479
- Klf13: (TS22, RNA in situ) PMID:14681479
- Abcg1: (TS22, RNA in situ) PMID:14681479
- Nt5e: (TS22, RNA in situ) PMID:14681479
- Gata1: (TS22, RNA in situ) PMID:14681479
- Maoa: (TS22, RNA in situ) PMID:14681479
- Nid2: (TS20, RNA in situ)
- Kifc1: (TS22, RNA in situ) PMID:14681479
- Gapdh: (TS22, RNA in situ) PMID:14681479; (TS17, RT-PCR) PMID:19998061
- Ptpru: (TS22, RNA in situ) PMID:14681479
- Lap3: (TS22, RNA in situ) PMID:14681479
- Fh1: (TS22, RNA in situ) PMID:14681479
- Pla2g3: (TS22, RNA in situ) PMID:14681479
- Ppm1f: (TS23, RNA in situ) PMID:21267068
- Ppp2r1a: (TS22, RNA in situ) PMID:14681479
- Acp1: (TS22, RNA in situ) PMID:14681479
- Smoc2: (TS22, RNA in situ) PMID:22152679; (TS21, RNA in situ)
- Bach2os: (TS23, RNA in situ)
- mt-Atp6: (TS22, RNA in situ) PMID:14681479
- Acad9: (TS22, RNA in situ) PMID:14681479
- Keg1: (TS23, RNA in situ) PMID:21267068
- Ldhb: (TS22, RNA in situ) PMID:14681479
- Adi1: (TS22, RNA in situ) PMID:14681479
- Tfr2: (TS23, RNA in situ) PMID:21267068
- Wnt9b: (TS19, RNA in situ) PMID:18364260; (TS22, RNA in situ) PMID:14681479
- Pdxk (pyridoxal (pyridoxine, vitamin B6) kinase): (TS22, RNA in situ) PMID:14681479
- Ckm: (TS22, RNA in situ) PMID:14681479
- Mogs: (TS22, RNA in situ) PMID:14681479
- Mtmr7: (TS22, RNA in situ) PMID:14681479
- Srrd: (TS20, RNA in situ)
- Tjp2: (TS23, RNA in situ); (TS27, RNA in situ)
- Khsrp: (TS23, RNA in situ)
- Tgm2: (TS23, RNA in situ) PMID:21267068; (TS22, RNA in situ) PMID:14681479
- Slc39a8 (solute carrier family 39 (metal ion transporter), member 8): (TS23, RNA in situ) PMID:21267068
- Map3k2: (TS22, RNA in situ) PMID:14681479
- Sncaip: (TS23, RNA in situ)
- Atp1a2 (ATPase, Na+/K+ transporting, alpha 2 polypeptide): (TS22, RNA in situ) PMID:14681479
- Ifngr2: (TS22, RNA in situ) PMID:14681479
- Ifit1: (TS22, RNA in situ) PMID:14681479
- Tk1: (TS22, RNA in situ) PMID:14681479
- Esd: (TS22, RNA in situ) PMID:14681479
- Lnx1: (TS23, RNA in situ)
- Pcyt2: (TS22, RNA in situ) PMID:14681479
- Meox2: (TS25, RNA in situ); (TS23, RNA in situ); 1 more
- Smc4: (TS22, RNA in situ) PMID:14681479
- Entpd1: (TS22, RNA in situ) PMID:14681479
- Kdr: (TS25, RNA in situ)
- Grhl1: (TS21, RNA in situ)
- Acsm1: (TS28, RNA in situ); (TS23, RNA in situ)
- Lgals1: (TS23, RNA in situ); (TS21, RNA in situ)
- Pgrmc1: (TS22, RNA in situ) PMID:14681479
- Tgm3: (TS22, RNA in situ) PMID:14681479
- Ehmt1: (TS22, RNA in situ) PMID:14681479
- Cdh13: (TS22, RNA in situ) PMID:14681479
- Ganab: (TS22, RNA in situ) PMID:14681479
- Brwd1: (TS22, RNA in situ) PMID:14681479
- Lrp5: (TS28, RNA in situ); (TS25, RNA in situ); 1 more
- Tcf15: (TS17, RNA in situ) PMID:7597044
- Rad23b: (TS20, RNA in situ)
- Entpd4: (TS22, RNA in situ) PMID:14681479
- Entpd5: (TS21, RNA in situ); (TS23, RNA in situ); 1 more
- Prc1: (TS20, RNA in situ); (TS22, RNA in situ) PMID:14681479
- Akap8: (TS22, RNA in situ) PMID:14681479
- Kdm1b: (TS22, RNA in situ) PMID:14681479
- Pde3a: (TS22, RNA in situ) PMID:14681479
- Fzd2: (TS22, RNA in situ) PMID:14681479
- Polr1a: (TS22, RNA in situ) PMID:14681479
- Neurog2 (neurogenin 2): (TS22, RNA in situ) PMID:14681479
- Ndufs7: (TS22, RNA in situ) PMID:14681479
- Gpi1: (TS22, RNA in situ) PMID:14681479
- Hoxb4: (TS22, RNA in situ) PMID:14681479
- Pi4k2a: (TS22, RNA in situ) PMID:14681479
- Hnrnpdl: (TS22, RNA in situ) PMID:14681479
- Ak5: (TS22, RNA in situ) PMID:14681479
- H19: (TS20, RNA in situ) PMID:15339983
- Kmt5c: (TS22, RNA in situ) PMID:14681479
- Gsta1: (TS22, RNA in situ) PMID:14681479
- Ndrg4: (TS23, RNA in situ)
- Gtf2f1: (TS20, RNA in situ)
- Pds5a: (TS22, RNA in situ) PMID:14681479
- Tars1: (TS22, RNA in situ) PMID:14681479
- Ahcy: (TS22, RNA in situ) PMID:14681479
- Nedd4: (TS23, RNA in situ) PMID:21267068
- Adcy4 (adenylate cyclase 4): (TS22, RNA in situ) PMID:14681479
- Mbd2: (TS26, RNA in situ); (TS24, RNA in situ); 3 more
- Ugt2b37: (TS23, RNA in situ); (TS28, RNA in situ)
- Arf3: (TS22, RNA in situ) PMID:14681479
- Gstt1: (TS22, RNA in situ) PMID:14681479
- Elovl6: (TS20, RNA in situ); (TS22, RNA in situ) PMID:14681479
- Srebf1: (TS22, RNA in situ) PMID:14681479
- Slc6a8: (TS22, RNA in situ) PMID:14681479
- Enc1: (TS21, RNA in situ); (TS22, RNA in situ) PMID:14681479
- Adh7: (TS22, RNA in situ) PMID:14681479
- Cdh20: (TS22, RNA in situ) PMID:14681479
- Anp32a: (TS22, RNA in situ) PMID:14681479
- Kcnk1: (TS21, RNA in situ); (TS27, RNA in situ); 1 more
- Slc16a1: (TS22, RNA in situ) PMID:14681479
- Dgat2 (diacylglycerol O-acyltransferase 2): (TS22, RNA in situ) PMID:14681479
- Alx1: (TS23, RNA in situ)
- Sec11a: (TS22, RNA in situ) PMID:14681479
- L2hgdh (L-2-hydroxyglutarate dehydrogenase): (TS22, RNA in situ) PMID:14681479
- Scn3b: (TS21, RNA in situ)
- Idi1: (TS22, RNA in situ) PMID:14681479
- Gstm1 (glutathione S-transferase, mu 1): (TS23, RNA in situ) PMID:21267068; (TS22, RNA in situ) PMID:14681479
- Foxd1: (TS22, RNA in situ) PMID:14681479
- Etfa: (TS22, RNA in situ) PMID:14681479
- Mapk1 (mitogen-activated protein kinase 1): (TS22, RNA in situ) PMID:14681479
- Ptbp2: (TS22, RNA in situ) PMID:14681479
- Frat2: (TS22, RNA in situ) PMID:14681479
- Foxd2: (TS22, RNA in situ) PMID:14681479
- Idh1 (isocitrate dehydrogenase 1 (NADP+), soluble): (TS22, RNA in situ) PMID:14681479
- Dmrta2: (TS22, RNA in situ) PMID:14681479
- Acox3: (TS20, RNA in situ)
- Dnmt3b: (TS23, RNA in situ); (TS22, RNA in situ); 5 more
- Slc5a3: (TS22, RNA in situ) PMID:14681479
- Slc10a4: (TS21, RNA in situ)
- Polr2i: (TS22, RNA in situ) PMID:14681479
- Adcy6: (TS22, RNA in situ) PMID:14681479
- Cyp4x1: (TS21, RNA in situ)
- Adss2: (TS22, RNA in situ) PMID:14681479
- Aldh1a1: (TS19, RNA in situ) PMID:29093497; (TS22, RNA in situ) PMID:14681479
- Nrip1: (TS22, RNA in situ) PMID:14681479
- Bcan: (TS22, RNA in situ) PMID:14681479
- Slc27a2: (TS28, RNA in situ); (TS23, RNA in situ); 1 more
- Unc45a: (TS23, RNA in situ) PMID:21267068
- Cyp4f13: (TS22, RNA in situ) PMID:14681479
- Ywhah (tyrosine 3-monooxygenase/tryptophan 5-monooxygenase activation protein, eta polypeptide): (TS22, RNA in situ) PMID:14681479
- Gria4: (TS21, RNA in situ); (TS23, RNA in situ)
- Akr1a1: (TS22, RNA in situ) PMID:14681479
- Col23a1: (TS21, RNA in situ); (TS23, RNA in situ)
- Atp6v1a: (TS22, RNA in situ) PMID:14681479
- Ces1c: (TS22, RNA in situ) PMID:14681479
- Cyp39a1: (TS22, RNA in situ) PMID:14681479
- Ddx47: (TS20, RNA in situ)
- Pcdhga9: (TS23, RNA in situ) PMID:21267068
- Elob (elongin B): (TS21, RNA in situ)
- Itsn1: (TS22, RNA in situ) PMID:14681479
- Zeb2: (TS21, RNA in situ); (TS25, RNA in situ); 1 more
- Galnt18 (polypeptide N-acetylgalactosaminyltransferase 18): (TS22, RNA in situ) PMID:14681479
- Gys1: (TS22, RNA in situ) PMID:14681479
- Adat1: (TS22, RNA in situ) PMID:14681479
- Tnrc6a (trinucleotide repeat containing 6a): (TS22, RNA in situ) PMID:14681479
- Hoxd11: (TS22, RNA in situ) PMID:14681479
- Ywhae: (TS22, RNA in situ) PMID:14681479
- Dusp22: (TS22, RNA in situ) PMID:14681479
- Tjp3: (TS23, RNA in situ); (TS27, RNA in situ)
- Slc6a20b: (TS28, RNA in situ); (TS21, RNA in situ); 1 more
- Mthfd1l: (TS22, RNA in situ) PMID:14681479
- Pcbp3: (TS22, RNA in situ) PMID:14681479
- Tubb5: (TS20, RNA in situ)
- 1110002E22Rik: (TS21, RNA in situ)
- St6galnac5: (TS22, RNA in situ) PMID:14681479
- Frzb: (TS25, RNA in situ); (TS19, RNA in situ) PMID:9178261; 1 more
- Tmem131l: (TS22, RNA in situ) PMID:14681479
- Plcb1: (TS22, RNA in situ) PMID:14681479
- Gm3134: (TS23, RNA in situ)
- Jmjd7: (TS22, RNA in situ) PMID:14681479
- Pdgfa: (TS21, RNA in situ)
- Pbk: (TS22, RNA in situ) PMID:14681479
- Ywhag: (TS22, RNA in situ) PMID:14681479
- Uox: (TS22, RNA in situ) PMID:14681479
- Slco4c1: (TS23, RNA in situ); (TS22, RNA in situ) PMID:14681479; 1 more
- Ccna2: (TS22, RNA in situ) PMID:14681479
- Nr2f2: (TS22, RNA in situ) PMID:14681479; (TS19, RNA in situ) PMID:7947324; 2 more
- Sv2a: (TS22, RNA in situ) PMID:14681479
- Vldlr: (TS22, RNA in situ) PMID:14681479; (TS23, RNA in situ); 1 more
- Tnni3: (TS22, RNA in situ) PMID:14681479
- Magi2: (TS23, RNA in situ)
- Ptch1: (TS28, RNA in situ); (TS23, RNA in situ); 1 more
- Sv2b: (TS22, RNA in situ) PMID:14681479
- Myh11: (TS27, RNA in situ); (TS20, RNA in situ); 2 more
- Gria1: (TS22, RNA in situ) PMID:14681479
- Mafb: (TS22, RNA in situ) PMID:14681479
- Zbtb18 (zinc finger and BTB domain containing 18): (TS22, RNA in situ) PMID:14681479
- Nfs1: (TS22, RNA in situ) PMID:14681479; (TS20, RNA in situ)
- Gnpat: (TS22, RNA in situ) PMID:14681479
- Hsd3b1: (TS22, RNA in situ) PMID:14681479
- Srd5a2: (TS25, RNA in situ); (TS28, RNA in situ); 2 more
- Mthfsl: (TS22, RNA in situ) PMID:14681479
- Septin5: (TS22, RNA in situ) PMID:14681479
- Myo5b (myosin VB): (TS27, RNA in situ)
- Ndufv1 (NADH:ubiquinone oxidoreductase core subunit V1): (TS22, RNA in situ) PMID:14681479
- Cideb: (TS23, RNA in situ)
- Crtc2: (TS22, RNA in situ) PMID:14681479
- Degs1: (TS22, RNA in situ) PMID:14681479
- Gtf3c2: (TS22, RNA in situ) PMID:14681479
- Wnt7a: (TS22, RNA in situ) PMID:14681479
- Cnbp: (TS20, RNA in situ)
- Plcb3: (TS22, RNA in situ) PMID:14681479
- Clu (clusterin): (TS22, RNA in situ) PMID:14681479; (TS20, RNA in situ)
- Mynn: (TS20, RNA in situ)
- Golga4: (TS22, RNA in situ) PMID:14681479
- Bambi: (TS23, RNA in situ); (TS22, RNA in situ) PMID:14681479
- Rab25: (TS23, RNA in situ) PMID:21267068
- C4b: (TS21, RNA in situ)
- Svop (SV2 related protein): (TS22, RNA in situ) PMID:14681479
- Dhcr24: (TS22, RNA in situ) PMID:14681479
- Slc52a3: (TS23, RNA in situ)
- Sem1: (TS22, RNA in situ) PMID:14681479
- Dkk1: (TS22, RNA in situ) PMID:14681479; (TS21, RNA in situ); 1 more
- Tgds: (TS22, RNA in situ) PMID:14681479
- Ldb3: (TS22, RNA in situ) PMID:14681479; (TS27, RNA in situ)
- Thra: (TS22, RNA in situ) PMID:14681479
- Sult2b1: (TS22, RNA in situ) PMID:14681479
- Slc25a39: (TS23, RNA in situ) PMID:21267068
- Idh3b: (TS22, RNA in situ) PMID:14681479
- Niban1: (TS21, RNA in situ); (TS23, RNA in situ)
- Sox5: (TS22, RNA in situ) PMID:14681479
- Hoxa4: (TS21, RNA in situ) PMID:2576648
- Pnliprp1: (TS22, RNA in situ) PMID:14681479
- Aadac: (TS22, RNA in situ) PMID:14681479; (TS23, RNA in situ)
- Cd200: (TS23, RNA in situ)
- Tcn2: (TS21, RNA in situ); (TS23, RNA in situ); 1 more
- Psd2: (TS20, RNA in situ); (TS21, RNA in situ)
- Zfp788: (TS22, RNA in situ) PMID:14681479
- Ppcdc: (TS22, RNA in situ) PMID:14681479
- Pde4dip: (TS22, RNA in situ) PMID:14681479
- Gstz1: (TS22, RNA in situ) PMID:14681479
- Map2k4: (TS22, RNA in situ) PMID:14681479
- Acat2: (TS22, RNA in situ) PMID:14681479
- Sox7: (TS23, RNA in situ)
- Scg3: (TS23, RNA in situ) PMID:21267068
- Atp5po: (TS22, RNA in situ) PMID:14681479
- Fus (fused in sarcoma): (TS20, RNA in situ)
- Igf1: (TS25, RT-PCR) PMID:14568566; (TS22, RNA in situ) PMID:14681479; 3 more
- Otx2 (orthodenticle homeobox 2): (TS22, RNA in situ) PMID:14681479
- Fdft1: (TS22, RNA in situ) PMID:14681479
- Cox5a (cytochrome c oxidase subunit 5A): (TS22, RNA in situ) PMID:14681479
- Gcnt2: (TS22, RNA in situ) PMID:14681479
- Rif1: (TS20, RNA in situ)
- Gpr183: (TS21, RNA in situ)
- Crtap: (TS20, RNA in situ)
- Cpb2: (TS21, RNA in situ); (TS20, RNA in situ); 2 more
- Apom: (TS23, RNA in situ)
- Agk: (TS22, RNA in situ) PMID:14681479
- Pelo: (TS25, RNA in situ)
- Ckmt1: (TS22, RNA in situ) PMID:14681479
- Rcan1: (TS22, RNA in situ) PMID:14681479
- Col1a2: (TS23, RNA in situ) PMID:21267068
- Hoxd4: (TS22, RNA in situ) PMID:14681479
- Capg: (TS23, RNA in situ)
- Neurog3: (TS22, RNA in situ) PMID:14681479
- Nme6: (TS22, RNA in situ) PMID:14681479
- Bach1: (TS22, RNA in situ) PMID:14681479
- Map3k5: (TS22, RNA in situ) PMID:14681479
- Aire: (TS22, RNA in situ) PMID:14681479
- Igdcc3: (TS21, RNA in situ)
- Tacr3: (TS22, RNA in situ) PMID:14681479
- Nmnat3: (TS22, RNA in situ) PMID:14681479
- Rfx7: (TS22, RNA in situ) PMID:14681479
- Fah: (TS22, RNA in situ) PMID:14681479
- Uros: (TS22, RNA in situ) PMID:14681479
- Smc3: (TS22, RNA in situ) PMID:14681479
- Sgk3: (TS22, RNA in situ) PMID:14681479
- Mvk: (TS22, RNA in situ) PMID:14681479
- Ap1s2: (TS23, RNA in situ) PMID:21267068
- Fgf12: (TS22, RNA in situ) PMID:14681479
- Maob: (TS22, RNA in situ) PMID:14681479
- Pycr2: (TS22, RNA in situ) PMID:14681479
- Acadl: (TS22, RNA in situ) PMID:14681479
- Slc4a8: (TS22, RNA in situ) PMID:14681479
- Mtr: (TS22, RNA in situ) PMID:14681479
- Atp6v1d: (TS22, RNA in situ) PMID:14681479
- Hspb7: (TS22, RNA in situ) PMID:14681479
- Rdh10: (TS22, RNA in situ) PMID:14681479; (TS20, RNA in situ) PMID:15339983
- Cdh10: (TS22, RNA in situ) PMID:14681479
- Cbx5: (TS22, RNA in situ) PMID:14681479
- Fgf18: (TS22, RNA in situ) PMID:14681479
- Rspo1: (TS21, RNA in situ); (TS25, RNA in situ)
- Ccn1: (TS22, RNA in situ) PMID:14681479
- Soat1: (TS22, RNA in situ) PMID:14681479
- Kitl: (TS21, RNA in situ); (TS22, RNA in situ) PMID:14681479; 1 more
- Setd5 (SET domain containing 5): (TS22, RNA in situ) PMID:14681479
- 8030497I03Rik: (TS20, RNA in situ)
- Atp1b2: (TS22, RNA in situ) PMID:14681479
- Pln (phospholamban): (TS22, RNA in situ) PMID:14681479
- Ugt1a6b: (TS22, RNA in situ) PMID:14681479
- Dag1: (TS20, RNA in situ)
- Pck1: (TS22, RNA in situ) PMID:14681479
- Lgr5: (TS21, RNA in situ)
- Sox8: (TS23, RNA in situ)
- Aldh2: (TS22, RNA in situ) PMID:14681479
- Cox7a2: (TS22, RNA in situ) PMID:14681479
- Zfp623: (TS20, RNA in situ)
- Pole3: (TS22, RNA in situ) PMID:14681479
- Kif5a (kinesin family member 5A): (TS22, RNA in situ) PMID:14681479
- Rbm39 (RNA binding motif protein 39): (TS21, RNA in situ)
- Farsb: (TS22, RNA in situ) PMID:14681479; (TS20, RNA in situ)
- Polr2h: (TS22, RNA in situ) PMID:14681479
- Hars1: (TS22, RNA in situ) PMID:14681479
- Nampt: (TS20, RNA in situ); (TS22, RNA in situ) PMID:14681479
- Poldip2: (TS20, RNA in situ)
- Cebpa: (TS23, RNA in situ)
- Meis1: (TS20, RNA in situ); (TS23, RNA in situ)
- Hsd3b8: (TS22, RNA in situ) PMID:14681479
- Rhoj: (TS23, RNA in situ) PMID:21267068
- Pgam2 (phosphoglycerate mutase 2): (TS22, RNA in situ) PMID:14681479
- Emilin1: (TS23, RNA in situ); (TS21, RNA in situ)
- B3gnt5: (TS22, RNA in situ) PMID:14681479
- Scmh1: (TS25, RNA in situ); (TS22, RNA in situ) PMID:10653359
- Ppp1r14b: (TS23, RNA in situ)
- Gas6: (TS23, RNA in situ)
- Echs1: (TS22, RNA in situ) PMID:14681479
- Cdh6: (TS22, RNA in situ) PMID:14681479
- Cdkn1c: (TS22, RNA in situ) PMID:14681479
- Actr10 (ARP10 actin-related protein 10): (TS22, RNA in situ) PMID:14681479
- Dusp14: (TS22, RNA in situ) PMID:14681479
- Syt7: (TS22, RNA in situ) PMID:14681479
- Pcsk1n: (TS22, RNA in situ) PMID:14681479
- Atp6v1b2: (TS22, RNA in situ) PMID:14681479

Structure: urinary system
Identifier: EMAPA:17366
Parent terms: is a organ system; part of genitourinary system
Child terms with annotated genes: ureteric bud (1134); urorectal septum (13); urinary system mesentery (138); metanephros (7588); metanephric mesenchyme (1186); urogenital sinus (3876); ureter (1648); bladder (3570); urachus (3); urethra of male (2304); cloaca (55); nephric duct, metanephric portion (118); renal artery (38); renal vein (12); renal vasculature (1135); urethral plate (53); urethra of female (1286); urethra (3515); renal arterial system (54); renal venous system (30); pelvic ganglion (331); nerve of urethra (14); developing vasculature of urinary system (1140); urinary system mesenchyme (1330); nerve of urinary system (34); urinary system epithelium (682); common nephric duct (13); tailgut (2); bladder-urethra transition zone (10); lower urinary tract (4901)
